# membrane lipid metabolic process

Organism: Homo sapiens
Source: Harmonizome dataset GO Biological Process Annotations 2015
Set type: biological process

The chemical reactions and pathways involving membrane lipids, any lipid found in or associated with a biological membrane. (Gene Ontology, GO_0006643)

Genes (156):
HTRA2, ARSH, ORMDL2, CSNK1G2, PIGC, ARV1, ARSF, PPP2R1A, CTSA, ARSG, GBA3, CLN3, ORMDL1, SAMD8, PLPP1, CERS2, NAGA, GBGT1, ARSB, PIGZ, NSMAF, ASAH2, PGAP3, UGT8, ST6GALNAC5,
ST8SIA4, SMPDL3A, B3GNT5, DPM2, GLB1, PIGO, SMPD4, CLN8, PIGU, SFTPB, PNLIPRP2, ENPP7, GAL3ST1, ARSJ, NEU3, A3GALT2, SMPDL3B, PSAP, GM2A, SPTSSA, KDSR, ASAH1, PSAPL1, PIGV, SUMF1,
ACER3, SPHK1, ST3GAL5, SERAC1, SERINC2, SPTSSB, UGCG, VAPB, PIGW, PRKD1, ARSD, CERS5, HACD2, CYP1B1, PIGY, ACER2, GBA2, P2RX1, SPHK2, ALOX12B, CERK, STS, PIGG, SPTLC1, CERS1,
PPP2CA, AGMO, SGPP2, CERS6, SMPD2, ST8SIA5, LARGE1, ARSA, SMPD1, GALC, HEXA, CERS4, ACER1, GBA1, ST3GAL6, TH, VAPA, ALOXE3, ST8SIA3, PPM1L, SERINC5, TEX2, PLPP2, CLN6, SPTLC3,
SMPD3, PGAP2, SPTLC2, PIGF, PLPP3, PIGL, DPM1, AGK, SGMS2, ST8SIA6, B4GALT4, ST8SIA2, TLCD3B, HEXB, ELOVL1, ST8SIA1, PIGA, DEGS1, ITGB8, ARSL, PLA2G15, ORMDL3, ARSI, NEU2, DEGS2,
ST6GALNAC4, PPT1, ST6GALNAC6, GPLD1, CERS3, P2RX7, SERINC1, NEU1, SGPP1, PYURF, KIT, CERT1, PIGH, ARSK, ST6GALNAC3, B4GALNT1, CWH43, SERINC3, CREM, SPNS2, BAX, A4GALT, NEU4, FA2H, MPPE1,
ALDH5A1, PIGB, SGPL1, DPM3, SGMS1, GLA

Link: http://amigo.geneontology.org/amigo/term/GO:0006643
